Organism: Xenopus laevis
Source: Gene Ontology annotations
Aspect: cellular component
Evidence codes: IEA electronic annotation

Genes annotated directly (3):
- palm.L (paralemmin L homeolog): located in, IEA
- palm.S (paralemmin S homeolog): located in, IEA
- shroom1.L (shroom family member 1 L homeolog): located in, IEA

GO term: apicolateral plasma membrane
The apical end of the lateral plasma membrane of epithelial cells.
Identifier: GO:0016327
Synonyms: apical lateral plasma membrane
Parent terms: is a plasma membrane region
